Curated Gene Ontology annotations of one organism
Evidence codes: ISS sequence or structural similarity

mitochondrial inner membrane (cellular component, GO:0005743)
- COX1 (Cytochrome c oxidase subunit 1): located in, ISS
- MT-CYB (Cytochrome b): located in, ISS
- COX3 (Cytochrome c oxidase subunit 3): located in, ISS
- COX2 (Cytochrome c oxidase subunit 2): located in, ISS

cytochrome-c oxidase activity (molecular function, GO:0004129)
- COX1: enables, ISS
- COX3: enables, ISS
- COX2: enables, ISS

Organism: Oenothera berteroana
